transcription coregulator activity
Nakaseomyces glabratus CBS 138, Gene Ontology annotations

A transcription regulator activity that modulates the transcription of specific gene sets via binding to a DNA-binding transcription factor at a specific genomic locus, either on its own or as part of a complex. Coregulators often act by altering chromatin structure and modifications. For example, one class of transcription coregulators modifies chromatin structure through covalent modification of histones. A second class remodels the conformation of chromatin in an ATP-dependent fashion. A third class modulates interactions of DNA-bound DNA-binding transcription factors with other transcription coregulators.

Identifier: GO:0003712
Synonyms: transcription cofactor activity; transcription coreceptor activity; transcriptional co-regulator
Parent terms: is a transcription regulator activity
Child terms with annotated genes: transcription coactivator activity (5); transcription corepressor activity (3)
Aspect: molecular function
Evidence codes: IEA electronic annotation

Genes annotated directly: enables, IEA (23):
CAGL0A01408g, CAGL0C00759g, CAGL0D03828g, CAGL0D04136g, CAGL0D05368g, CAGL0E01551g, CAGL0G07865g, CAGL0I00308g, CAGL0I05742g, CAGL0I08261g, CAGL0I08525g, CAGL0J10472g, CAGL0K03531g, CAGL0L04620g, CAGL0M05247g, CAGL0M09515g, GAL11A, GAL11B, MED1, NUT1, PGD1, RGR1, SRB8

Further genes annotated to more specific terms (8):
CAGL0J11594g SNF2 URE2 CAGL0F06039g ADA3 SUS1 SPT7 CAGL0K12188g
